Organism: Homo sapiens
Source: Enrichr library PFOCR Pathways 2023
Set type: genes read from a pathway figure of a published paper
Resource: https://pfocr.wikipathways.org/

Genes (11):
DEPTOR, EGFR, IRS1, MTOR, PDK1, PTEN, RHEB, RICTOR, RPS6, TSC1, TSC2

Set: PMC5384343 F2
Study: PMC5384343
